Organism: Drosophila melanogaster
Source: Gene Ontology annotations
Aspect: cellular component
Evidence codes: IBA biological aspect of ancestor; IDA direct assay; IEA electronic annotation

Genes annotated directly (1):
- Nmdar1: part of, IDA PMID:15823532; IBA; IEA

GO term: NMDA selective glutamate receptor complex
An assembly of four or five subunits which form a structure with an extracellular N-terminus and a large loop that together form the ligand binding domain. The C-terminus is intracellular. The ionotropic glutamate receptor complex itself acts as a ligand gated ion channel; on binding glutamate, charged ions pass through a channel in the center of the receptor complex. NMDA receptors are composed of assemblies of NR1 subunits (Figure 3) and NR2 subunits, which can be one of four separate gene products (NR2A-D). Expression of both subunits are required to form functional channels. The glutamate binding domain is formed at the junction of NR1 and NR2 subunits. NMDA receptors are permeable to calcium ions as well as being permeable to other ions. Thus NMDA receptor activation leads to a calcium influx into the post-synaptic cells, a signal thought to be crucial for the induction of NMDA-receptor dependent LTP and LTD.
Identifier: GO:0017146
Synonyms: N-methyl-D-aspartate selective glutamate receptor complex; NMDA-selective glutamate receptor
Parent terms: is a ionotropic glutamate receptor complex
